Jensen COMPARTMENTS
Organism: Homo sapiens
Source: Enrichr
Each entry lists proteins located in a subcellular compartment.

RAD51, CLPP, REV1, CLPX, POLH (DNA polymerase V complex)
CYTH4, NOTCH1, STH, LRP4, 18S, DHRS4 (Dinoflagellate hypocone)
GABARAPL2, GABARAPL1, XBP1, KDELR1, GCGR, MEP1A, GCG, RHOD (ER body)
ERBB4, FASN, ERBB3, HRAS, KRAS, EGFR (ERBB4-ERBB3 complex)
EGF, ERBB4, ERBB2, NRG1, EGFR (ERBB4-ERBB4 complex)
ANLN, RHOA, RTKN, INCENP, RACGAP1, ECT2, KIF23 (Equatorial cell cortex)
POLA1, ERCC1, FEN1, RAD51, HPRT1, XPC, APRT, DHFR (Excinuclease repair complex)
GOLPH3, ARF1, VAMP1, LDLRAP1, RAB11A, GLG1, CYTH1, NUMB (Exomer complex)
GPR132, CCL20, RPN2, PYDC1, ADGRL4, GLI3 (Exosporium)
ANLN, SEPTIN8, CUL3, KLHL2, FLNB, SEPTIN6 (Female germline ring canal)
NPAT, TBX2, ITGB1, NOG, RPL10, PROX1, HSPA4, MARCHF7 (Gemmule)
ANLN, SEPTIN8, CUL3, KLHL2, FLNB, FLNC, SEPTIN6 (Germline ring canal)
EGF, SHC1, ERBB2, ERBB3, PCSK9, GRB2, RHOU, CDC42 (Grb2-EGFR complex)
SERPINA3, DST, CMA1, CTSG, ELANE (Hemidesmosome associated protein complex)
RNF144B, HSPA9, NAMPT, SRRT, CNOT4, SUV39H1 (Heterochromatin island)
AACS, FCF1, IMMT, HSPA4, HSPE1, WDTC1 (Hydrogenosomal membrane)
NPS, PHF12, P2RY1, ANXA7, ADORA1, MARCHF7, PF4 (Inhibitory neuromuscular junction)
PPP1CC, ACTB, KMT2E, OGT, HCFC1, PPP1CA, PPP1CB (MLL5-L complex)
ING5, BRD1, BRPF3, MEAF6, KAT6B, KAT6A (MOZ/MORF histone acetyltransferase complex)
REC8, STAG3, RAD21L1, SMC1B, SMC1A, SMC3 (Meiotic cohesin complex)
ASPM, TUBB8, KASH5, SHCBP1L, AURKA, HSPA2, RSPH1 (Meiotic spindle)
C8G, C5, C6, C7, C9, C8A (Membrane attack complex)
SUN3, KASH5, SUN2, SUN1, SYNE1, SYNE4, SYNE3 (Microtubule organizing center attachment site)
MSH3, MSH6, MSH2, MLH3, PMS2, PMS1 (Mismatch repair complex)
TIMM8B, TIMM9, TIMM13, TIMM10, TIMM10B (Mitochondrial intermembrane space protein transporter complex)
TOMM40, TOMM70, TOMM20L, TOMM20, TOMM5, TOMM6, TOMM40L, TOMM7 (Mitochondrial outer membrane translocase complex)
BCKDHB, BCKDHA, BCKDK, KGD4, SUCLG2 (Mitochondrial tricarboxylic acid cycle enzyme complex)
KIF18A, CTTN, RCC2, KIF20B, EML1, OR2A4, MAP10, MAP9 (Mitotic spindle midzone)
ASPM, NIN, CDK5RAP2, KIF20B, EML1, SACK1D, OR2A4, MAP10 (Mitotic spindle pole)
POP7, RPP40, POP5, POP4, RPP30, RPP21, RPP38 (Multimeric ribonuclease P complex)
SFTPB, SFTPC, NAPSA, PGA4, PGA3, PGA5 (Multivesicular body lumen)
HGS, NDFIP2, ATP13A2, PMEL, RAB27A, NSG2, RAB27B, CD300LG (Multivesicular body membrane)
DLG1, PRKCZ, CNP, EXOC4, SCRIB (Myelin sheath abaxonal region)
MAG, PALS1, CNP, PTEN, STX4 (Myelin sheath adaxonal region)
GSDMD, CASP4, NLRP3, CARD8, CASP1 (NLRP3 inflammasome complex)
BPTF, SMARCA1, BACC1, RBBP4, SMARCA5 (NURF complex)
NRP1, NEFM, DLGAP2, INA, NEFH (Neurofilament)
ARFGEF2, CHRM3, CHRM1, CHRM2, PENK, GRM7, NTSR1, GSG1L (Neuron to neuron synapse)
DCLRE1C, ATP23, XRCC5, XRCC6, PAXX, XRCC4, LIG4, PRKDC (Nonhomologous end joining complex)
REC8, RAD21, RAD21L1, SMC1B, SMC3 (Nuclear cohesin complex)
